Organism: Homo sapiens
Source: Enrichr library DisGeNET
Set type: genes associated with a disease
Resource: https://www.disgenet.org

Genes (209):
ATHS, NRAS, CCL27, MLH1, CLEC10A, CDK4, LIF, ERVK-24, PTEN, IGF2, RBMS3, TSPY4, ACE, MYC, WT1, LIPG, IGHV1-12, PADI4, AURKA, PTHLH, AR, SRPK1, PDPN, SALL4, ERVK-11,
ESR1, PIWIL2, DMRT1, TSPY3, CDK2, QPCT, FHIT, VEGFA, ERVK-22, FAM50B, NME2, DIRAS3, TERT, HSPB1, RNF2, PTBP1, HPGDS, RET, HNF4A, KRAS, WNT8A, DND1, TSPY1, PAGE1, SLC2A3,
DHDH, XIST, EGFR, CISH, MIR142, PGF, MSH6, PDLIM3, RLN1, GAB2, CDKN2A, PNO1, PHC1, ATRNL1, CCND1, FGF4, CSH1, FGFR3, RAP2B, CLPTM1L, ALPP, POU5F1, XRCC1, DICER1, PTPN23,
CASP9, PDGFRB, TNFRSF8, TEAD1, GDF3, PTTG1, FLT3, DPPA3, APAF1, RAB1B, PCNA, GPC3, NTRK1, GH1, AKT1, INTS2, NLRP7, ERVW-1, AFP, CSF1R, KITLG, PCYT1A, NAT10, FAS, TNFSF8,
TSPY10, GJA1, CCDC6, ALB, GATA6, PARP1, TKTL1, CD34, HRAS, CD9, CCND2, EEF1A1, TRIP13, TGCT1, RAP1B, HIC1, PAGE4, ASRGL1, GHS, ARF3, DCC, MDM4, CD44, HSPB2, FGF3,
GDNF, SST, PIGF, AMACR, NME1-NME2, BCL2, JAG2, SLPI, ESR2, TP53, CHEK2, TK2, RAB6B, CRIPTO, RING1, XPA, ZNF354A, DDX4, TAL1, PDE11A, SCNN1A, NUTM1, TFPI2, NR5A1, SLC22A3,
DFFA, DMRT3, PML, KIT, SRRM2, MIR371A, SPRY4, APC, H19, GATA4, MIR373, ENTPD5, EPCAM, PPP2R2A, BRAF, MDM2, NANOG, APP, KIF7, ERVK-18, KDR, ERVK-12, NOTCH1, MDK, LIN28A,
AKR1C1, AMH, ERCC1, ATF7IP, PEG3, MIR99A, ERBB2, CTCF, ERCC4, APEX1, BCL10, HLA-A, AKR1C3, SLC3A2, ERVK-20, TIPARP, SMAD4, LPL, NME1, HSPB3, TK1, ELK1, ENO2, BUB1B, GNE,
SNRPN, PRSS21, NRIP1, SENP1, CSH2, DDH2, FLT1, AKR1E2, RHO

Gene list: Germ cell tumor
